Pelinobius muticus: curated Gene Ontology annotations
Source: UniProt-GOA
Evidence codes: EXP inferred from experiment

extracellular region (cellular component, GO:0005576)
- P0DQV4 (Delta/kappa-theraphotoxin-Pm1a): located in, EXP PMID:35074873
- D5J6X1 (Omega-theraphotoxin-Pm1a): located in, EXP PMID:24561180; located in, EXP PMID:20372963
